GO term: behavioral fear response
Species: Gallus gallus
Database: Gene Ontology annotations
Description: An acute behavioral change resulting from a perceived external threat.
Identifier: GO:0001662
Synonyms: behavioural fear response
Parent terms: is a behavioral defense response; is a fear response
Aspect: biological process
Evidence codes: IEA electronic annotation

Genes annotated directly (1):
- DEAF1 (DEAF1 transcription factor): involved in, IEA
